GO term: photoperiodism
Species: Arabidopsis thaliana
Database: Gene Ontology annotations
Description: Any process that results in a change in state or activity of an organism (in terms of movement, secretion, enzyme production, gene expression, etc.) as a result of detection of, or exposure to, a period of light or dark of a given length, measured relative to a particular duration known as the 'critical day length'. The critical day length varies between species.
Identifier: GO:0009648
Synonyms: response to day length; response to night length; response to photoperiod
Parent terms: is a response to light stimulus
Child terms with annotated genes: entrainment of circadian clock by photoperiod (9); long-day photoperiodism (24); short-day photoperiodism (5); photoperiodism, flowering (78)
Aspect: biological process
Evidence codes: IBA biological aspect of ancestor; IEP expression pattern; IMP mutant phenotype

Genes annotated directly (10):
- FIO1 (methyltransferase): acts upstream of or within, IMP PMID:18281507
- AT3G08640 (alphavirus core family protein (DUF3411)): acts upstream of or within, IMP PMID:23596191 | involved in, IBA
- ELF4-L4 (ELF4-like 4): involved in, IEP PMID:20357892
- ELF4 (EARLY FLOWERING-like protein (DUF1313)): acts upstream of or within, IMP PMID:12214234 | involved in, IEP PMID:20357892
- LCD1 (reticulata-like protein, putative (DUF3411)): acts upstream of or within, IMP PMID:23596191
- TFL2 (uncharacterized protein): acts upstream of or within, IMP PMID:9611176
- CRF12 (AP2 domain-containing transcription factor family protein): involved in, IEP PMID:39910911
- ELF4-L2 (ELF4-like 2): involved in, IEP PMID:20357892
- FD (Basic-leucine zipper (bZIP) transcription factor family protein): acts upstream of or within, IMP PMID:9615462
- CAT2: acts upstream of or within, IMP PMID:17877712

Genes annotated directly: involved in, IBA (5):
AT3G08630, SPA1, SPA2, SPA3, SPA4

Further genes annotated to more specific terms (86):
- ABH1 (ARM repeat superfamily protein)
- ADG1 (ADP glucose pyrophosphorylase 1)
- ARP4 (actin-related protein 4)
- AT1G03457 (RNA-binding (RRM/RBD/RNP motifs) family protein)
- AT1G10390 (Nucleoporin autopeptidase)
- AT1G18390 (Serine/Threonine kinase family catalytic domain protein)
- AT1G22610 (C2 calcium/lipid-binding plant phosphoribosyltransferase family protein)
- AT1G26800 (RING/U-box superfamily protein)
- AT1G47485 (carboxy-terminally encoded peptide protein)
- AT1G59660 (Nucleoporin autopeptidase)
- AT1G72390 (nuclear receptor coactivator)
- AT2G39260 (regulator of nonsense transcripts UPF2)
- AT3G09190 (Concanavalin A-like lectin family protein)
- AT3G13670 (Protein kinase family protein)
- AT4G33980 (uncharacterized protein)
- AT5G04395 (NAC transcription factor-like protein)
- AT5G19350 (RNA-binding (RRM/RBD/RNP motifs) family protein)
- AT5G46910 (Transcription factor jumonji (jmj) family protein / zinc finger (C5HC2 type) family protein)
- AT5G52660 (Homeodomain-like superfamily protein)
- ATAN11 (Transducin/WD40 repeat-like superfamily protein)
- ATU2AF35A (U2 snRNP auxiliary factor small subunit)
- CCA1 (circadian clock associated 1)
- CKB4 (casein kinase II beta subunit 4)
- COP1 (Transducin/WD40 repeat-like superfamily protein)
- CPR5 (CPR5 protein)
- CRY1 (cryptochrome 1)
- CRY2 (cryptochrome 2)
- CUL4 (cullin4)
- EDF3 (ethylene response DNA binding factor 3)
- EID1 (F-box family protein)
- EIF4E (eukaryotic translation initiation factor 4E)
- ELF3 (hydroxyproline-rich glycoprotein family protein)
- ELF5 (proline-rich family protein)
- FBH3 (basic helix-loop-helix (bHLH) DNA-binding superfamily protein)
- FBH4 (basic helix-loop-helix (bHLH) DNA-binding superfamily protein)
- FLR1 (Leucine-rich repeat (LRR) family protein)
- FT (PEBP (phosphatidylethanolamine-binding protein) family protein)
- FTIP1 (C2 calcium/lipid-binding plant phosphoribosyltransferase family protein)
- FUS3 (AP2/B3-like transcriptional factor family protein)
- GA20OX1 (2-oxoglutarate (2OG) and Fe(II)-dependent oxygenase superfamily protein)
- HAC1 (histone acetyltransferase of the CBP family 1)
- HB16 (homeobox protein 16)
- HB31 (homeobox protein 31)
- HSK (homoserine kinase)
- J3 (DNAJ homologue 3)
- JMJ14 (JUMONJI 14)
- JMJ18 (Transcription factor jumonji (jmj) family protein / zinc finger (C5HC2 type) family protein)
- LBA1 (RNA helicase)
- LCL1 (LHY/CCA1-like 1)
- LHY (Homeodomain-like superfamily protein)
- LST8-1 (Transducin/WD40 repeat-like superfamily protein)
- LWD2 (Transducin/WD40 repeat-like superfamily protein)
- MAF1 (K-box region and MADS-box transcription factor family protein)
- MBD9 (methyl-CPG-binding domain 9)
- NAC050 (NAC domain containing protein 50)
- NAC052 (NAC domain containing protein 52)
- NAC060 (NAC domain containing protein 60)
- NAC089 (NAC domain containing protein 89)
- NF-YB2 (nuclear factor Y, subunit B2)
- NF-YC3 (nuclear factor Y, subunit C3)
- NRT1.1 (nitrate transporter 1.1)
- NTL8 (NTM1-like 8)
- NUC (C2H2-like zinc finger protein)
- PRP39 (Tetratricopeptide repeat (TPR)-like superfamily protein)
- RAV1 (uncharacterized protein)
- RAV2 (uncharacterized protein)
- RVE8 (Homeodomain-like superfamily protein)
- SAL1 (SAL1 phosphatase-like protein)
- SAR3 (SUPPRESSOR OF AUXIN RESISTANCE 3)
- SRO1 (uncharacterized protein)
- STO (B-box zinc finger family protein)
- SWEET10 (Nodulin MtN3 family protein)
- TCH2 (EF hand calcium-binding protein family)
- TEM1 (AP2/B3 transcription factor family protein)
- TPS1 (trehalose-6-phosphate synthase)
- U2AF35B (Zinc finger C-x8-C-x5-C-x3-H type family protein)
- UPF3 (Smg-4/UPF3 family protein)
- UVR3 (DNA photolyase family protein)
- VOZ1 (vascular plant one zinc finger protein)
- VOZ2 (vascular plant one zinc finger protein 2)
- VRN5 (Fibronectin type III domain-containing protein)
- WNK2 (with no lysine (K) kinase 2)
- WNK5 (with no lysine (K) kinase 5)
- WNK8 (with no lysine (K) kinase 8)
- XTH3 (xyloglucan endotransglucosylase/hydrolase 3)
- ZTL (Galactose oxidase/kelch repeat superfamily protein)
